Organism: Schizosaccharomyces pombe
Source: Gene Ontology annotations
Aspect: molecular function
Evidence codes: IBA biological aspect of ancestor; IEA electronic annotation

Genes annotated directly (5):
- exo1: enables, IEA
- fan1 (fanconi-associated nuclease 1): enables, IBA
- exo2: enables, IEA
- SPOM_SPAC12G12.16C (XP-G family Fen1-like nuclease): enables, IBA
- rad2 (FEN-1 endonuclease Rad2): enables, IBA; IEA

Further genes annotated to more specific terms (4):
- pso2
- dhp1 (5'-3' exoribonuclease Dhp1)
- ysh1 (cleavage and polyadenylation specificity factor complex endoribonuclease subunit Ysh1)
- exo5 (mitochondrial single stranded DNA specific 5'-3' exodeoxyribonuclease Exo5.2;single-strand DNA-specific 5'-3' exodeoxyribonuclease Exo5)

GO term: 5'-3' exonuclease activity
Catalysis of the hydrolysis of ester linkages within nucleic acids by removing nucleotide residues from the 5' end.
Identifier: GO:0008409
Parent terms: is a exonuclease activity
Child terms with annotated genes: 5'-3' RNA exonuclease activity (3); 5'-3' DNA exonuclease activity (5)
